Organism: Homo sapiens
Source: miEAA, NPInter mature

microRNAs (8):
hsa-miR-1229-3p, hsa-miR-331-3p, hsa-miR-299-3p, hsa-miR-100-5p, hsa-miR-744-3p, hsa-miR-615-3p, hsa-miR-25-3p, hsa-miR-93-3p

microRNA set: RPL7A
